purine-specific mismatch base pair DNA N-glycosylase activity
Schizosaccharomyces pombe, Gene Ontology annotations

Catalysis of the removal of purines present in mismatches, especially opposite oxidized purines, by cleaving the N-C1' glycosidic bond between the target damaged DNA base and the deoxyribose sugar. The reaction releases a free base and leaves an apurinic (AP) site.

Identifier: GO:0000701
Parent terms: is a mismatch base pair DNA N-glycosylase activity
Aspect: molecular function
Evidence codes: IBA biological aspect of ancestor; IDA direct assay; IEA electronic annotation; IMP mutant phenotype

Genes annotated directly (1):
- myh1 (DNA adenine glycosylase Myh1): enables, IMP PMID:11683277; IMP PMID:15988139; IDA PMID:24559510; IDA PMID:9737967; 2 more
